lysozyme activity
Pseudomonas aeruginosa PAO1, Gene Ontology annotations

Catalysis of the hydrolysis of the beta-(1->4) linkages between N-acetylmuramic acid and N-acetyl-D-glucosamine residues in a peptidoglycan.

Identifier: GO:0003796
Synonyms: 1,4-N-acetylmuramidase activity; mucopeptide glucohydrolase activity; mucopeptide N-acetylmuramoylhydrolase activity; muramidase activity; N,O-diacetylmuramidase activity
Parent terms: is a hydrolase activity, hydrolyzing O-glycosyl compounds; is a peptidoglycan muralytic activity
Aspect: molecular function
Evidence codes: IDA direct assay; IEA electronic annotation; IMP mutant phenotype

Genes annotated directly (2):
- PA2223 (hypothetical protein): enables, IEA
- PA3484 (hypothetical protein): enables, IDA PMID:21776080; IMP PMID:21776080; IEA
